Heme biosynthesis
Mus musculus, PANTHER Pathway, Enrichment Map gene sets

Identifier: P02746
Note: members projected from human orthologs

Genes (11):
Alad, Cox10, Cpox, Ears2, Eprs1, Fech, Hmbs, Ppox, Qars1, Rsad1, Urod
